# canalicular bile acid transmembrane transporter activity

Organism: Danio rerio
Source: Gene Ontology annotations
Aspect: molecular function
Evidence codes: IBA biological aspect of ancestor

The directed movement of bile acid and bile salts out of a hepatocyte and into the bile canaliculus by means of an agent such as a transporter or pore. Bile canaliculi are the thin tubes formed by hepatocyte membranes. Bile acids are any of a group of steroid carboxylic acids occurring in bile, where they are present as the sodium salts of their amides with glycine or taurine.

Genes annotated directly (2):
- abcb11b (ATP binding cassette subfamily B member 11b): enables, IBA
- abcb11a (ATP binding cassette subfamily B member 11a): enables, IBA

Identifier: GO:0015126
Parent terms: is a bile acid transmembrane transporter activity
